Organism: Homo sapiens
Source: Harmonizome
Disease-gene interactions from manually curated literature

## MICROPHTHALMIA, ISOLATED, WITH COLOBOMA 6
Genes: GDF3, GDF6

## MYH9-Related Disorders
Genes: MYH9

## Thymus Neoplasms
Genes: TP53

## Cataract, Autosomal Dominant
Genes: BFSP2, PAX6, MIP

## Allanson Pantzar McLeod syndrome
Genes: ACE, REN, AGTR1, AGT

## Macrocephaly, Alopecia, Cutis Laxa, and Scoliosis
Genes: RIN2

## Caudal Duplication Anomaly
Genes: AXIN1

## Spastic paraplegia 10, autosomal dominant
Genes: KIF5A

## Mental Retardation, X-Linked 63
Genes: DGKK, ACSL4

## Congenital atransferrinemia
Congenital atransferrinemia is a very rare hematologic disease caused by a transferrin (TF) deficiency and characterized by microcytic, hypochromic anemia (manifesting with pallor, fatigue and growth retardation) and iron overload, and that can be fatal if left untreated. (Orphanet Rare Disease Ontology, Orphanet_1195)
Genes: TF

## Birk-Barel Mental Retardation Dysmorphism Syndrome
OMIM mapping confirmed by DO. [SN]. (Human Disease Ontology, DOID_0050675)
Genes: KCNK9

## MITOCHONDRIAL DNA DEPLETION SYNDROME 5 (ENCEPHALOMYOPATHIC WITH OR WITHOUT METHYLMALONIC ACIDURIA)
Genes: SUCLA2

## Anemia, sideroblastic spinocerebellar ataxia
Genes: ABCB7

## HUMAN PAPILLOMAVIRUS TYPE 18 INTEGRATION SITE 1
Genes: HPV18I1

## Maxillofacial Abnormalities
Genes: MTHFR

## Seborrhea-Like Dermatitis with Psoriasiform Elements
Genes: ZNF750

## Complement Component 6 Deficiency
NT MGI. (Human Disease Ontology, DOID_0060299)
Genes: C6

## Scapuloperoneal Myopathy, X-Linked Dominant
Genes: FHL1

## Surfactant Metabolism Dysfunction, Pulmonary, 1
Genes: CSF2RB, SFTPB, SFTPC

## OTOSPONDYLOMEGAEPIPHYSEAL DYSPLASIA
An osteochondrodysplasia that results from mutations in the COL11A2 gene which results_in enlargement of the located_in epiphysis in located_in hand and located_in foot, distinct facial features, platyspondyly and hearing loss. (Human Disease Ontology, DOID_0080026)
Genes: COL11A2, COL2A1

## Hypoparathyroidism, X-Linked
Genes: HPT

## Huntington Disease-Like 2
Huntington disease-like 2 (HDL2) is a severe neurodegenerative disorder considered part of the neuroacanthocytosis syndromes (see this term) characterized by a triad of movement, psychiatric, and cognitive abnormalities. (Orphanet Rare Disease Ontology, Orphanet_98934)
Genes: JPH3

## Optic atrophy and cataract, autosomal dominant
Genes: OPA3

## Genetic Diseases, X-Linked
Genes: AVPR2

## Thyroid Hormone Resistance Syndrome
OMIM mapping confirmed by DO. [LS]. (Human Disease Ontology, DOID_11633)
Genes: TRHR, THRB

## Folic Acid Deficiency
Genes: DHFR, CYP2B6, COL1A2, NELFA

## Acidosis, Respiratory
Genes: OPRM1, OPRK1

## Phosphorus Metabolism Disorders
Genes: FGF23, CYP27B1, CYP24A1

## Ciliary Dyskinesia, Primary, 11
Genes: RSPH4A

## Macrothrombocytopenia, Autosomal Dominant, Tubb1-Related
Genes: TUBB1


Collection: CTD Gene-Disease Associations
